GOBP_DNA_REPLICATION_DEPENDENT_CHROMATIN_ASSEMBLY
Homo sapiens, MSigDB 2026.2.Hs, GO biological process

DNA replication-dependent chromatin assembly

Exact source: GO:0006335

Members (9):
- CABIN1 (calcineurin binding protein 1)
- ASF1B (anti-silencing function 1B histone chaperone)
- CHAF1B (chromatin assembly factor 1 subunit B)
- RBBP4 (RB binding protein 4, chromatin remodeling factor)
- ASF1A (anti-silencing function 1A histone chaperone)
- UBN1 (ubinuclein 1)
- CHAF1A (chromatin assembly factor 1 subunit A)
- HAT1 (histone acetyltransferase 1)
- NASP (nuclear autoantigenic sperm protein)
